Gene set: Congenital nonhemolytic jaundice
Species: Homo sapiens
Database: Enrichr library Rare Diseases AutoRIF ARCHS4 Predictions
Set type: genes associated with a disease
Resource: https://amp.pharm.mssm.edu/geneshot/

Genes (200):
NINJ1, LILRB2, NPL, SIGLEC9, ZNF865, TRAPPC10, CTSS, IL13RA1, OGFRL1, ICAM1, TLR8, PPP1R12C, MINK1, WDTC1, LYN, TPCN1, PLEKHM2, KLF13, SUPT6H, FCGRT, SDF4, TEP1, PPP1R9B, SLC43A2, PLAUR,
GRN, C1QC, PPP1R18, THEMIS2, EHD1, ITGAX, CTSB, RELB, ISY1-RAB43, STX11, TRAF1, OGFR, ARHGEF2, SUN2, FURIN, GAA, UNC93B1, TNFRSF14, SPSB1, USF2, CD4, KHNYN, CYTH1, CLCN7, TGFB1,
ZNF710, C1QA, FOSL2, EML3, IFI30, DNM2, PFKFB3, LRP10, RAPGEF1, LAPTM5, STK40, N4BP1, SH3BP1, HELZ2, TFE3, TMBIM1, SOCS3, SLC66A2, LAMP1, MAN2B1, NCF2, TAP1, ADORA2A, LILRB4, IGF2R,
AP5B1, PIK3R5, EFHD2, ZC3H12A, KCNQ1, PIK3AP1, SIRPA, MAP3K11, ARHGEF11, ARHGAP31, RPS6KA1, ARHGAP27, DENND4B, PARP10, TICAM1, IFNGR2, CHST15, PLEKHO2, ARAP1, NUCB1, SRC, ARRB2, STAB1, FLVCR2, GBP2,
CCR5, MOB3C, B4GALT5, ACSL1, TMEM127, IL10RA, PNPLA6, CHMP4B, NADK, TNFRSF1A, SBNO2, RAB35, MYO9B, RXRA, SPI1, CD68, MMP19, EMILIN2, TRIM25, CCR1, TGOLN2, TNFRSF1B, RNF19B, ATXN7L3, ELL,
HCK, MAPKAPK2, TAOK2, ELF4, CREG1, PIM3, TYMP, EHBP1L1, METRNL, LITAF, AMPD3, FMNL1, CD14, SEPTIN9, CD163, SPHK1, TLN1, MVP, SLC15A3, CTSZ, C5AR1, PSAP, STAT6, AQP9, NFKB1,
STXBP2, GRINA, WDR81, LILRB3, GPR84, NFKB2, PILRA, TYK2, PTPN1, BCL3, TOM1, APOBR, OSCAR, VASP, CTSD, SIGLEC1, GAK, CTDSP1, GRAMD1A, MSC, RAB5C, ANAPC2, MOGS, CXCL16, TNFAIP2,
GNAI2, ZDHHC5, ZSWIM8, DHX58, CSF1R, CHST11, MGAT1, TLR2, TNIP1, GRK2, PPP6R1, CEBPB, FBRS, NOD2, ABCD1, ANXA11, LGALS9, UPF1, TMEM63B, TBC1D2B, SQOR, TCIRG1, PRKCD, RIPK1, PACSIN2
